Organism: Mus musculus
Source: Mouse Genome Informatics, Mammalian Phenotype annotations of single-gene genotypes

Genes whose perturbation gives this phenotype (2):
- Abcb1a (ATP-binding cassette, sub-family B member 1A): Abcb1a<tm1Bor>/Abcb1a<tm1Bor> PMID:10661503
- Slc1a3 (solute carrier family 1 (glial high affinity glutamate transporter), member 3): Slc1a3<tm1Kta>/Slc1a3<tm1Kta> PMID:15862894

Phenotype: increased susceptibility to ototoxicity-induced hearing loss
greater than normal reduction in hearing sensitivity following exposure to an ototoxic compound, such as aminoglycoside-induced hearing loss mediated via a glutamate excitotoxic process
Identifier: MP:0004611
Synonyms: decreased resistance to ototoxicity-induced hearing loss
Parent terms: is a abnormal susceptibility to hearing loss; is a increased physiological sensitivity to xenobiotic
